telomere maintenance via telomere trimming
Mus musculus, Gene Ontology annotations

A process that contributes to the maintenance of proper telomeric length and structure via the activation of telomere shortening pathways that compensate telomerase-dependent excessive telomere elongation. Telomere attrition is mediated by a mechanism which involves the generation of single-stranded C-rich telomeric DNA, and the formation and removal of double-stranded telomeric circular DNA (T-circles). Telomere trimming is an independent pathway to recombination-mediated telomere elongation and the well-documented gradual telomere attrition that accompanies cellular replication.

Identifier: GO:0090737
Parent terms: is a telomere maintenance
Child terms with annotated genes: t-circle formation (5)
Aspect: biological process
Evidence codes: IEA electronic annotation; ISO sequence orthology

Genes annotated directly (2):
- Xrcc3 (X-ray repair complementing 3): involved in, IEA; ISO
- Nbn (nibrin): involved in, IEA; ISO

Further genes annotated to more specific terms (3):
- Ercc1 (excision repair cross-complementing rodent repair deficiency, complementation group 1)
- Slx4 (SLX4 structure-specific endonuclease subunit)
- Slx1b (structure-specific endonuclease subunit SLX1B)
